Organism: Mus musculus (genes given as human orthologs)
Source: Harmonizome dataset MPO Gene-Phenotype Associations
Set type: phenotype
Association: gene-phenotype associations from phenotyping studies of knockout mice
Measurement: association by various assays depending on phenotype

Genes (27):
AIPL1, ATOH7, BHLHE22, BHLHE23, CABP4, CACNA1F, CFH, CNGB1, CRX, DAB1, DSCAM, DSCAML1, E2F1, ERC2, FAT3, GNB3, IRX5, IRX6, MYH10, NEUROD1, OTX2, RELN, SLC4A3, SSTR1, SSTR2,
TLR4, VSX1

Gene set: abnormal retinal bipolar cell morphology
any structural anomaly of the cells that transmit signals from the photoreceptors to retinal amacrine and ganglion cells (Mammalian Phenotype Ontology, MP_0006073)
Link: http://www.informatics.jax.org/searches/Phat.cgi?id=MP:0006073
